Organism: Homo sapiens
Source: miEAA, miRPathDB Reactome mature

microRNAs (2):
- hsa-miR-324-3p
- hsa-miR-21-5p

microRNA set: Defective Mismatch Repair Associated With MSH2
